Disease: holoprosencephaly
Species: Mus musculus
Database: Alliance of Genome Resources disease annotations
Description: A congenital nervous system abnormality characterized by failed or incomplete separation of the forebrain early in gestation; it is accompanied by a spectrum of characteristic craniofacial anomalies.
Identifier: DOID:4621
Synonyms: alobar holoprosencephalies; alobar holoprosencephaly; arhinencephalies; Arhinencephaly; DeMyer sequence; Holoprosencephalies
Parent terms: is a chromosomal disease; is a syndrome; is a congenital nervous system abnormality; is a Agenesis of Corpus Callosum; is a Multiple Abnormalities; is a Craniofacial Abnormalities
Child terms with annotated genes: agnathia-otocephaly complex (3); chromosome 1q41-q42 deletion syndrome (1); Holoprosencephaly 13, X-linked (1); holoprosencephaly 12 (1); holoprosencephaly 2 (1); holoprosencephaly 9 (1); holoprosencephaly 3 (1); holoprosencephaly 7 (1); holoprosencephaly 11 (1); holoprosencephaly 5 (1); holoprosencephaly 4 (1)
Evidence codes: IEA electronic annotation; TAS traceable author statement

Associated genes (14):
- Plch1 (phospholipase C, eta 1): implicated via orthology, IEA based on PLCH1 (Hsa)
- Zic2 (zinc finger protein of the cerebellum 2): implicated via orthology, IEA based on ZIC2 (Hsa), ref-2 (Cel)
- Pign (phosphatidylinositol glycan anchor biosynthesis, class N): implicated, TAS (Pign<m1Nisw>) PMID:23213481
- Ptch1 (patched 1): implicated via orthology, IEA based on PTCH1 (Hsa)
- Zic3 (zinc finger protein of the cerebellum 3): implicated via orthology, IEA based on ref-2 (Cel)
- Cyp26a1 (cytochrome P450, family 26, subfamily a, polypeptide 1): implicated via orthology, IEA based on cyp26a1 (Dre)
- Shh (sonic hedgehog signaling molecule): implicated via orthology, IEA based on SHH (Hsa)
- Nosip (nitric oxide synthase interacting protein): implicated, TAS (Nosip<Gt(OST138992)Lex>) PMID:25546391
- Pgap1 (post-GPI attachment to proteins 1): implicated, TAS (Pgap1<m1Nisw>) PMID:23213481
- Zic1 (zinc finger protein of the cerebellum 1): implicated via orthology, IEA based on ref-2 (Cel)
- Zic4 (zinc finger protein of the cerebellum 4): implicated via orthology, IEA based on ref-2 (Cel)
- Tgif1 (TGFB-induced factor homeobox 1): implicated via orthology, IEA based on TGIF1 (Hsa), tgif1 (Dre)
- Six3 (sine oculis-related homeobox 3): implicated via orthology, IEA based on SIX3 (Hsa)
- Zic5 (zinc finger protein of the cerebellum 5): implicated via orthology, IEA based on ref-2 (Cel)

Further genes annotated to more specific terms (8):
Stag2, Cdon, Gli2, Prrx1, Trp53bp2, Foxh1, Cnot1, Trappc10
